# PMC9724253-12920 2022 1407 MOESM1 ESM.pdf-160-MAK MAK

Organism: Homo sapiens
Source: Enrichr library Rummagene kinases
Set type: gene sets mined from supplementary tables of open-access papers
Resource: https://rummagene.com/

Genes (31):
- MAP7 (microtubule associated protein 7)
- MAP6 (microtubule associated protein 6)
- MAZ (MYC associated zinc finger protein)
- MAN2C1 (mannosidase alpha class 2C member 1)
- MAP3K9 (mitogen-activated protein kinase kinase kinase 9)
- MAPK10 (mitogen-activated protein kinase 10)
- MAP4K1 (mitogen-activated protein kinase kinase kinase kinase 1)
- MAPK3 (mitogen-activated protein kinase 3)
- MCM2 (minichromosome maintenance complex component 2)
- MARK3 (microtubule affinity regulating kinase 3)
- MASTL (microtubule associated serine/threonine kinase like)
- MAP2K4 (mitogen-activated protein kinase kinase 4)
- MAST4 (microtubule associated serine/threonine kinase family member 4)
- MAP1S (microtubule associated protein 1S)
- MAP3K7 (mitogen-activated protein kinase kinase kinase 7)
- MALRD1 (MAM and LDL receptor class A domain containing 1)
- MB (myoglobin)
- MAP3K3 (mitogen-activated protein kinase kinase kinase 3)
- MANEAL (mannosidase endo-alpha like)
- MAPRE3 (microtubule associated protein RP/EB family member 3)
- MAVS (mitochondrial antiviral signaling protein)
- MBD3 (methyl-CpG binding domain protein 3)
- MAT2B (methionine adenosyltransferase 2 non-catalytic beta subunit)
- MCCC1 (methylcrotonyl-CoA carboxylase subunit 1)
- MCC (MCC regulator of Wnt signaling pathway)
- MBD1 (methyl-CpG binding domain protein 1)
- MAOA (monoamine oxidase A)
- MAP2K2 (mitogen-activated protein kinase kinase 2)
- MALL (mal, T cell differentiation protein like)
- MAP3K1 (mitogen-activated protein kinase kinase kinase 1)
- MAX (MYC associated transcriptional regulator X)

Study: PMC9724253
